Structure: amnion
Species: Mus musculus
Database: Alliance of Genome Resources curated wild-type expression
Identifier: EMAPA:16109
Parent terms: part of extraembryonic component
Child terms with annotated genes: amnion ectoderm (15); amnion mesoderm (15); amnion mesenchyme (11)
Aspect: anatomical structure

Genes expressed here (154):
- Sod2: (TS11, RNA in situ) PMID:21710439
- Gtf2ird1: (TS11, immunohistochemistry) PMID:12971990
- Cdkn1c: (TS21, immunohistochemistry) PMID:11677056
- Acvr2b: (TS11, RNA in situ) PMID:7748787
- Nr5a2: (TS11, RNA in situ) PMID:12972592
- Hdac1: (TS11, immunohistochemistry) PMID:12032080
- Igf2r (insulin-like growth factor 2 receptor): (TS14, RNA in situ) PMID:8068549
- Pdgfrb: (TS13, RNase protection) PMID:2155144
- Nhlrc2: (TS11, knock-in reporter) PMID:35258166
- Muc16 (mucin 16): (TS22, RT-PCR) PMID:18637025; (TS20, RT-PCR) PMID:18637025; 5 more
- Smarca2: (TS13, immunohistochemistry) PMID:11231080; (TS11, immunohistochemistry) PMID:11231080
- Alx3: (TS14, RNA in situ) PMID:9676189
- Tbx5: (TS15, RT-PCR) PMID:22966238; (TS26, RT-PCR) PMID:22966238; 2 more
- Bmp6: (TS23, northern) PMID:2734307
- Snai2: (TS11, knock-in reporter) PMID:9659933
- Hbb-b1: (TS20, RT-PCR) PMID:10529424; (TS14, RT-PCR) PMID:10529424
- Epo: (TS12, immunohistochemistry); (TS11, immunohistochemistry)
- Hand1: (TS13, RT-PCR) PMID:22966238; (TS21, RT-PCR) PMID:22966238; 4 more
- Cryab: (TS14, immunohistochemistry) PMID:8989522; (TS13, RNA in situ) PMID:8989522
- Aqp7: (TS26, RT-PCR) PMID:26847765
- Dbp (D site albumin promoter binding protein): (TS24, RT-PCR) PMID:20450826; (TS25, RT-PCR) PMID:20450826
- Spp1: (TS26, northern) PMID:3339096; (TS22, northern) PMID:3339096
- Gtf2i: (TS12, immunohistochemistry) PMID:20642858
- Lrp4: (TS26, western) PMID:26847765; (TS11, RNA in situ) PMID:16434236
- Vegfb: (TS13, RNA in situ) PMID:10340753
- Podxl: (TS15, immunohistochemistry) PMID:15701716
- Tbx20: (TS11, RNA in situ) PMID:10940636
- Lifr: (TS13, RNA in situ) PMID:8843390
- Aqp8: (TS26, RT-PCR) PMID:26847765; (TS21, RT-PCR) PMID:32542408; 3 more
- Tsc22d1: (TS11, RNA in situ) PMID:10473130
- Slc2a3: (TS11, RNA in situ) PMID:1289053
- Myb: (TS14, RT-PCR) PMID:10529424
- Cdh1: (TS13, RNA in situ) PMID:10655586; (TS15, RNA in situ) PMID:10655586
- Sgpl1: (TS12, immunohistochemistry) PMID:23041657
- Tbx2: (TS13, RT-PCR) PMID:22966238; (TS15, RT-PCR) PMID:22966238; 2 more
- Gadd45gip1: (TS11, RNA in situ) PMID:18200042
- Casp3: (TS26, western) PMID:11922619
- Nasp: (TS11, RNA in situ) PMID:10885754
- Mcm5: (TS21, northern) PMID:9601985
- Gli3: (TS11, RNA in situ) PMID:8150204
- Ccnd3: (TS13, RNA in situ) PMID:9603423
- Bcl2: (TS26, western) PMID:11922619
- Igf2: (TS12, RNA in situ) PMID:1964408
- Pi4kb: (TS11, immunohistochemistry) PMID:38230579
- Pcsk5: (TS11, RNA in situ) PMID:8698813
- Dkkl1: (TS20, RT-PCR) PMID:19596312; (TS15, RT-PCR) PMID:19596312
- Id1: (TS11, RNA in situ) PMID:1361374
- Tal1: (TS18, RT-PCR) PMID:10529424; (TS20, RT-PCR) PMID:10529424; 2 more
- Hectd1: (TS21, knock-in reporter) PMID:31301385
- Aqp9: (TS25, RT-PCR) PMID:26847765; (TS24, RT-PCR) PMID:32542408; 5 more
- Isl1: (TS13, immunohistochemistry) PMID:38923264
- Ahnak: (TS11, RNA in situ) PMID:11284963
- Col5a3: (TS24, immunohistochemistry) PMID:15908193; (TS24, RNA in situ) PMID:15908193
- Postn: (TS15, RNA in situ) PMID:12799472; (TS21, RT-PCR) PMID:22966238; 4 more
- Notch1: (TS12, immunohistochemistry) PMID:17685488; (TS11, immunohistochemistry) PMID:17685488
- Pten (phosphatase and tensin homolog): (TS12, immunohistochemistry) PMID:9990064; (TS14, immunohistochemistry) PMID:9990064
- Tasor: (TS11, RNA in situ) PMID:28839193
- Gli2: (TS11, RNA in situ) PMID:8150204
- Gatm (glycine amidinotransferase (L-arginine:glycine amidinotransferase)): (TS25, northern) PMID:12671064
- Tle4: (TS11, RNA in situ) PMID:8892234
- Fasl (Fas ligand): (TS26, western) PMID:11922619
- Sftpa1: (TS26, RT-PCR) PMID:26847765
- Tcf7: (TS11, RNA in situ) PMID:8223271
- Plpp3: (TS13, knock-in reporter) PMID:19123136
- Vps26a: (TS13, RNA in situ) PMID:1638986
- Sod3: (TS11, RNA in situ) PMID:21156216
- Sorl1: (TS11, RNA in situ) PMID:9510025; (TS13, RNA in situ) PMID:9510025
- Cpz (carboxypeptidase Z): (TS14, immunohistochemistry) PMID:11287206; (TS25, immunohistochemistry) PMID:11287206
- Bmp2: (TS13, RNA in situ) PMID:9056639; (TS25, northern) PMID:2226202; 1 more
- Myc: (TS11, RNA in situ) PMID:9519870
- Pdgfb: (TS13, RNase protection) PMID:2155144
- Hesx1: (TS22, RNase protection) PMID:7876132
- Tec: (TS14, RNA in situ) PMID:9419413
- Cobll1: (TS11, RNA in situ) PMID:14512015
- Lif: (TS12, RNase protection) PMID:7689430
- Cyp26c1: (TS11, RNA in situ) PMID:12915310
- Hmgb1: (TS13, RNA in situ) PMID:8180479
- Mir503hg: (TS17, RT-PCR) PMID:36929003; (TS12, RNA in situ) PMID:31784461; 4 more
- Col6a2: (TS22, RT-PCR) PMID:8806434; (TS21, RT-PCR) PMID:8806434; 1 more
- Hbb-bh1: (TS18, RT-PCR) PMID:10529424; (TS14, RT-PCR) PMID:10529424; 2 more
- Phlda2: (TS11, RNA in situ) PMID:12141432; (TS12, RNA in situ) PMID:12141432
- Tfap2a: (TS21, RT-PCR) PMID:22966238; (TS26, RT-PCR) PMID:22966238; 2 more
- Pdgfra: (TS13, RNase protection) PMID:2155144
- Plcg1: (TS15, knock-in reporter) PMID:11744703
- Smad9: (TS11, RNA in situ) PMID:11566864
- Eem1: (TS12, immunohistochemistry) PMID:10822273
- Erg: (TS15, immunohistochemistry) PMID:21060730
- Foxf1: (TS13, RNA in situ) PMID:9486531
- Mdk: (TS19, northern) PMID:8537330; (TS21, northern) PMID:8537330; 3 more
- Pou5f1: (TS13, immunohistochemistry) PMID:18213575
- Bmpr1a (bone morphogenetic protein receptor, type 1A): (TS13, RNA in situ) PMID:7750489
- Olfm1: (TS11, RNA in situ) PMID:14613977; (TS11, RNA in situ) PMID:12385760
- Msx1 (msh homeobox 1): (TS13, RNA in situ) PMID:7915533; (TS17, RNA in situ) PMID:1353971; 14 more
- Bambi: (TS12, RNA in situ) PMID:11165491; (TS11, RNA in situ) PMID:11165491
- Epor: (TS11, immunohistochemistry); (TS12, immunohistochemistry)
- H1f10: (TS12, immunohistochemistry) PMID:28766996
- Aqp1: (TS24, western) PMID:32542408; (TS24, RT-PCR) PMID:32542408; 3 more
- Hspg2: (TS19, immunohistochemistry) PMID:10352025; (TS11, immunohistochemistry) PMID:11084655; 1 more
- Col6a3: (TS22, RT-PCR) PMID:8806434; (TS21, RT-PCR) PMID:8806434; 1 more
- Colec10: (TS24, RT-PCR) PMID:12450124
- Sod1: (TS21, northern) PMID:8165054; (TS11, RNA in situ) PMID:17786570; 5 more
- Scel: (TS25, immunohistochemistry) PMID:11112355
- Hand2: (TS21, RT-PCR) PMID:22966238; (TS26, RT-PCR) PMID:22966238; 2 more
- Hic2: (TS11, knock-in reporter) PMID:24748541
- Ptpn12: (TS12, RNA in situ) PMID:17070019
- Cry2: (TS26, RT-PCR) PMID:20450826; (TS22, RT-PCR) PMID:20450826; 3 more
- Smad5: (TS12, RNA in situ) PMID:10079226
- Per1 (period circadian clock 1): (TS26, RT-PCR) PMID:20450826; (TS25, RT-PCR) PMID:20450826; 3 more
- Col6a1: (TS20, RT-PCR) PMID:8806434; (TS21, RT-PCR) PMID:8806434; 1 more
- Supv3l1 (suppressor of var1, 3-like 1 (S. cerevisiae)): (TS24, knock-in reporter) PMID:19937380
- Flt1: (TS11, RNA in situ) PMID:8573716
- Gpx1 (glutathione peroxidase 1): (TS17, northern) PMID:8165054; (TS19, northern) PMID:8165054; 4 more
- Cops2: (TS15, immunohistochemistry) PMID:12606288
- Wnt5a: (TS12, RNA in situ) PMID:7915533
- Rara: (TS11, RNA in situ) PMID:9097025
- Ric8a: (TS11, immunohistochemistry) PMID:21069829; (TS13, immunohistochemistry) PMID:21069829
- Ihh: (TS11, RNA in situ) PMID:9242425
- Bmp4: (TS13, RNA in situ) PMID:7915533; (TS13, RNA in situ) PMID:9056639; 5 more
- Cry1: (TS23, RT-PCR) PMID:20450826; (TS24, RT-PCR) PMID:20450826; 3 more
- Slc34a2: (TS12, RNA in situ) PMID:19233126
- Slc2a1: (TS11, RNA in situ) PMID:1289053
- Cyp26a1: (TS11, RNA in situ) PMID:10354487
- Gpr161: (TS13, RNA in situ) PMID:23332756
- Peg10: (TS17, western) PMID:17942406; (TS23, western) PMID:17942406; 2 more
- Fas (Fas cell surface death receptor): (TS26, western) PMID:11922619
- Ptn: (TS19, northern) PMID:8537330
- Msx2: (TS15, RT-PCR) PMID:22966238; (TS26, RT-PCR) PMID:22966238; 2 more
- Olr1: (TS22, RT-PCR) PMID:18474940
- Sparc: (TS15, northern) PMID:3384223; (TS26, northern) PMID:3384223; 3 more
- Pdgfa: (TS13, RNase protection) PMID:2155144
- Ceacam1: (TS20, RNA in situ) PMID:2133556; (TS19, northern) PMID:2133556
- Hoxb6: (TS11, RNA in situ) PMID:8770553
- Twist1: (TS11, RNA in situ) PMID:7547472
- Csf1r: (TS18, RT-PCR) PMID:10529424; (TS15, RT-PCR) PMID:10529424; 2 more
- Rarg: (TS19, RNA in situ) PMID:1353971; (TS22, RNA in situ) PMID:1353971; 2 more
- Per2: (TS25, RT-PCR) PMID:20450826; (TS24, RT-PCR) PMID:20450826; 3 more
- Mest: (TS13, RNA in situ)
- Gata1 (GATA binding protein 1): (TS20, RT-PCR) PMID:10529424; (TS15, RT-PCR) PMID:10529424; 2 more
- Fn1: (TS12, immunohistochemistry) PMID:376373; (TS12, immunohistochemistry) PMID:8306876; 1 more
- Kdr: (TS14, RT-PCR) PMID:10529424; (TS15, RT-PCR) PMID:10529424; 2 more
- Pitx2: (TS13, knock-in reporter) PMID:17166778
- Tmed2 (transmembrane p24 trafficking protein 2): (TS11, RNA in situ) PMID:20178780
- Ifitm3: (TS13, immunohistochemistry) PMID:23639725
- Gpx4: (TS11, RNA in situ) PMID:16684775
- Col1a1 (collagen, type I, alpha 1): (TS22, RT-PCR) PMID:8806434; (TS13, RNA in situ) PMID:8785585; 2 more
- Eftud2: (TS11, RNA in situ) PMID:31276534
- Bmal1: (TS24, RT-PCR) PMID:20450826; (TS26, RT-PCR) PMID:20450826; 3 more
- Aqp3: (TS21, RT-PCR) PMID:32542408; (TS26, RT-PCR) PMID:26847765; 3 more
- Pgp: (TS13, immunohistochemistry) PMID:27731369
- Col1a2: (TS13, RNA in situ) PMID:8785585
- Cd44: (TS12, immunohistochemistry) PMID:7507029
- Lef1: (TS11, RNA in situ) PMID:8223271
- Clock: (TS22, RT-PCR) PMID:20450826; (TS26, RT-PCR) PMID:20450826; 3 more
- Tek (TEK receptor tyrosine kinase): (TS20, RNA in situ) PMID:7647376; (TS13, RNA in situ) PMID:7647376; 1 more

Further genes annotated to more specific terms (16):
Alx4, Ccnd2, Cdx2, Col4a1, Cxcl12, Dppa3, Ecsit, Gcnt2, H19, Popdc2, Runx1, Smad1, Smarca4, Tbx3, Thbs3, Vegfa
